Organism: Mus musculus
Source: CellMarker 2.0
Tissue: Subcutaneous adipose tissue
Condition: normal

Marker genes (2):
- Fcgr3 (Fc receptor, IgG, low affinity III): experiment (PMID 33707431)
- S100a8 (S100 calcium binding protein A8 (calgranulin A)): experiment (PMID 33707431)

Cell type: Myeloid cell, Subcutaneous adipose tissue
Cell Ontology: CL:0000763
Papers: Asc-1 regulates white versus beige adipocyte fate in a subcutaneous stromal cell population. Nature communications 2021 (PMID 33707431)
